# intestinal type I enteroendocrine cell differentiation

Organism: Macaca mulatta
Source: Gene Ontology annotations
Aspect: biological process
Evidence codes: IEA electronic annotation

The process in which relatively unspecialized cells acquire specialized structural and/or functional features of an intestinal type I enteroendocrine cell. Intestinal type I enteroendocrine cells are found in the duodenum and jejunum and secrete cholecystokinin.

Genes annotated directly (1):
- ARX (aristaless related homeobox): involved in, IEA

Identifier: GO:7770022
Synonyms: CCK cell differentiation
Parent terms: is a enteroendocrine cell differentiation; is a intestinal epithelial cell differentiation
